Organism: Danio rerio
Source: FishEnrichr library GO Molecular Function 2018
Set type: genes annotated to a Gene Ontology molecular function

Genes (11):
ahsga, psme2, psme3, fetub, psme1, adrm1, si:ch211-284e20, elp2, kng1, ahsgb, si:ch211-262h13

Set: endopeptidase regulator activity (GO:0061135)
